# Fatty liver

Organism: Homo sapiens
Source: miEAA, MNDR precursor

microRNAs (411):
hsa-mir-570, hsa-mir-371a, hsa-mir-572, hsa-mir-432, hsa-mir-526b, hsa-mir-330, hsa-mir-34b, hsa-mir-617, hsa-mir-675, hsa-mir-372, hsa-mir-527, hsa-mir-152, hsa-mir-575, hsa-mir-760, hsa-mir-301b, hsa-mir-638, hsa-mir-663a, hsa-mir-191, hsa-mir-378f, hsa-mir-630, hsa-mir-517c, hsa-mir-624, hsa-mir-501, hsa-mir-409, hsa-mir-337,
hsa-mir-519b, hsa-mir-1179, hsa-mir-524, hsa-mir-1224, hsa-mir-335, hsa-mir-106a, hsa-mir-504, hsa-mir-583, hsa-mir-616, hsa-mir-1227, hsa-mir-499b, hsa-mir-449c, hsa-mir-135b, hsa-mir-137, hsa-mir-452, hsa-mir-1827, hsa-mir-302e, hsa-mir-212, hsa-mir-491, hsa-mir-132, hsa-mir-302a, hsa-mir-660, hsa-mir-150, hsa-mir-200b, hsa-mir-422a,
hsa-mir-376c, hsa-mir-599, hsa-mir-1247, hsa-mir-517a, hsa-mir-379, hsa-mir-140, hsa-mir-1231, hsa-mir-519e, hsa-mir-1202, hsa-mir-93, hsa-mir-96, hsa-mir-1180, hsa-mir-584, hsa-mir-324, hsa-mir-222, hsa-mir-758, hsa-mir-544a, hsa-mir-671, hsa-mir-449b, hsa-mir-202, hsa-mir-302d, hsa-mir-628, hsa-mir-423, hsa-mir-590, hsa-mir-519d,
hsa-mir-328, hsa-mir-20b, hsa-mir-136, hsa-mir-378i, hsa-mir-1323, hsa-mir-557, hsa-mir-1207, hsa-mir-144, hsa-mir-518e, hsa-mir-130b, hsa-mir-126, hsa-mir-378a, hsa-mir-629, hsa-mir-151b, hsa-mir-320a, hsa-mir-518c, hsa-mir-492, hsa-mir-200c, hsa-mir-767, hsa-mir-484, hsa-mir-208b, hsa-mir-215, hsa-mir-615, hsa-mir-148b, hsa-mir-1273c,
hsa-mir-363, hsa-mir-145, hsa-mir-323b, hsa-mir-154, hsa-mir-1249, hsa-mir-205, hsa-mir-1303, hsa-mir-1245a, hsa-mir-3148, hsa-mir-1258, hsa-mir-331, hsa-mir-663b, hsa-mir-185, hsa-mir-718, hsa-let-7c, hsa-mir-488, hsa-mir-300, hsa-mir-569, hsa-mir-148a, hsa-mir-450b, hsa-mir-1234, hsa-mir-1299, hsa-mir-582, hsa-mir-10b, hsa-mir-507,
hsa-mir-1322, hsa-mir-301a, hsa-mir-744, hsa-mir-410, hsa-mir-181c, hsa-mir-598, hsa-mir-544b, hsa-mir-183, hsa-mir-650, hsa-let-7e, hsa-mir-361, hsa-mir-106b, hsa-mir-325, hsa-mir-197, hsa-mir-30b, hsa-mir-448, hsa-mir-193a, hsa-mir-614, hsa-mir-339, hsa-mir-134, hsa-mir-511, hsa-mir-142, hsa-mir-525, hsa-mir-873, hsa-mir-668,
hsa-mir-141, hsa-mir-1183, hsa-mir-938, hsa-mir-539, hsa-mir-502, hsa-mir-647, hsa-let-7i, hsa-let-7d, hsa-mir-513c, hsa-mir-495, hsa-mir-373, hsa-mir-421, hsa-mir-591, hsa-mir-659, hsa-mir-657, hsa-mir-374b, hsa-mir-766, hsa-mir-3186, hsa-mir-505, hsa-mir-190b, hsa-mir-149, hsa-mir-1909, hsa-mir-610, hsa-mir-147a, hsa-mir-640,
hsa-mir-221, hsa-mir-182, hsa-mir-187, hsa-mir-520g, hsa-mir-2861, hsa-mir-520d, hsa-mir-216a, hsa-mir-2110, hsa-mir-208a, hsa-mir-933, hsa-mir-15b, hsa-mir-369, hsa-mir-577, hsa-mir-2355, hsa-mir-601, hsa-mir-455, hsa-mir-518b, hsa-mir-27b, hsa-mir-935, hsa-mir-30d, hsa-mir-27a, hsa-mir-143, hsa-mir-551a, hsa-mir-1305, hsa-mir-196b,
hsa-mir-1271, hsa-mir-885, hsa-mir-3151, hsa-mir-542, hsa-let-7g, hsa-mir-520h, hsa-mir-3940, hsa-mir-1471, hsa-mir-198, hsa-mir-22, hsa-mir-548b, hsa-mir-326, hsa-mir-603, hsa-mir-25, hsa-mir-648, hsa-mir-28, hsa-mir-1245b, hsa-mir-4257, hsa-mir-1301, hsa-mir-485, hsa-mir-26b, hsa-mir-567, hsa-mir-18b, hsa-mir-10a, hsa-mir-193b,
hsa-mir-383, hsa-mir-1293, hsa-mir-518f, hsa-mir-411, hsa-mir-384, hsa-mir-370, hsa-mir-451a, hsa-mir-298, hsa-mir-374a, hsa-mir-433, hsa-mir-874, hsa-mir-493, hsa-mir-520e, hsa-mir-635, hsa-mir-139, hsa-mir-655, hsa-mir-611, hsa-mir-500b, hsa-mir-592, hsa-mir-365b, hsa-mir-520a, hsa-mir-133b, hsa-mir-32, hsa-mir-23a, hsa-mir-498,
hsa-mir-513b, hsa-mir-769, hsa-mir-340, hsa-mir-188, hsa-mir-217, hsa-mir-520b, hsa-mir-186, hsa-mir-548c, hsa-mir-302b, hsa-mir-451b, hsa-mir-589, hsa-mir-637, hsa-mir-632, hsa-mir-1290, hsa-mir-367, hsa-mir-223, hsa-mir-1266, hsa-mir-30a, hsa-mir-17, hsa-mir-633, hsa-mir-23b, hsa-mir-33b, hsa-mir-503, hsa-mir-107, hsa-mir-1181,
hsa-mir-99b, hsa-mir-181d, hsa-mir-362, hsa-mir-1228, hsa-mir-522, hsa-mir-381, hsa-mir-98, hsa-mir-574, hsa-mir-545, hsa-mir-1297, hsa-mir-125a, hsa-mir-641, hsa-mir-595, hsa-mir-200a, hsa-mir-1275, hsa-mir-642a, hsa-mir-646, hsa-mir-506, hsa-mir-146b, hsa-mir-612, hsa-mir-500a, hsa-mir-190a, hsa-mir-922, hsa-mir-214, hsa-mir-564,
hsa-mir-4306, hsa-mir-602, hsa-mir-199b, hsa-mir-1469, hsa-mir-320e, hsa-mir-31, hsa-mir-184, hsa-mir-571, hsa-mir-636, hsa-mir-18a, hsa-mir-1296, hsa-mir-944, hsa-mir-489, hsa-mir-520f, hsa-mir-302f, hsa-mir-155, hsa-mir-431, hsa-mir-3196, hsa-mir-1286, hsa-mir-487a, hsa-mir-378e, hsa-mir-942, hsa-mir-1246, hsa-mir-519c, hsa-mir-600,
hsa-mir-195, hsa-mir-424, hsa-mir-499a, hsa-mir-658, hsa-mir-627, hsa-mir-1260a, hsa-mir-621, hsa-mir-382, hsa-mir-661, hsa-mir-346, hsa-mir-211, hsa-mir-338, hsa-mir-622, hsa-mir-652, hsa-mir-204, hsa-mir-561, hsa-mir-483, hsa-mir-1287, hsa-mir-625, hsa-mir-30e, hsa-mir-342, hsa-mir-642b, hsa-mir-520c, hsa-mir-20a, hsa-mir-605,
hsa-mir-297, hsa-mir-19a, hsa-mir-302c, hsa-mir-378b, hsa-mir-365a, hsa-mir-1236, hsa-mir-15a, hsa-mir-377, hsa-mir-151a, hsa-mir-376b, hsa-mir-378g, hsa-mir-21, hsa-mir-494, hsa-mir-429, hsa-let-7b, hsa-mir-1915, hsa-mir-1256, hsa-mir-29a, hsa-mir-449a, hsa-mir-192, hsa-mir-708, hsa-mir-454, hsa-mir-92b, hsa-mir-619, hsa-mir-608,
hsa-mir-296, hsa-mir-33a, hsa-mir-146a, hsa-mir-130a, hsa-mir-34c, hsa-mir-100, hsa-mir-596, hsa-mir-378c, hsa-mir-487b, hsa-mir-711, hsa-mir-523, hsa-mir-654, hsa-mir-1229, hsa-mir-147b, hsa-mir-765, hsa-mir-99a, hsa-mir-508, hsa-mir-210, hsa-mir-378h, hsa-mir-3163, hsa-mir-425, hsa-mir-510, hsa-mir-490, hsa-mir-662, hsa-mir-216b,
hsa-mir-323a, hsa-mir-127, hsa-mir-95, hsa-mir-224, hsa-mir-532, hsa-mir-552, hsa-mir-497, hsa-mir-345, hsa-mir-593, hsa-mir-29c, hsa-mir-299
